PMC7797946-mmc3.xlsx-Rat Mouse Human Spc-Spc Rat Mouse Human Up 3-5 Enriched
Homo sapiens, Enrichr library Rummagene signatures

Study: PMC7797946
Set type: gene sets mined from supplementary tables of open-access papers
Resource: https://rummagene.com/

Labelled up (212):
ACR, ACRBP, ACYP1, ADAD1, ADAM2, AGBL5, AK6, AMZ2, ARL3, ARMC3, ARMC9, ASRGL1, AURKC, BAD, BRDT, BTBD1, CALM3, CAPN11, CATSPERT, CCDC146, CCDC24, CCDC34, CCDC39, CCDC42, CCDC7,
CCDC92, CCHCR1, CDC42EP3, CEP70, CERS3, CETN1, CFAP210, CFAP52, COPS5, COPS9, COX6B2, CRAT, DAW1, DAZAP1, DCTN2, DDIT3, DDX17, DDX19B, DDX25, DEUP1, DHX30, DKKL1, DNAAF1, DNAAF11, DNAAF4,
DNAI3, DNAI7, DNAJB2, DNAJC15, DNAJC27, DNAJC5G, DNAL4, DNALI1, DPCD, DRC1, DRC2, DRC7, DRC8, DRC9, DYNC2I1, DYNC2I2, DYNC2LI1, EFCAB10, EFHC1, ELOB, ELOF1, ENKD1, FAM221A, FANK1, FBXO43,
FBXW5, GALNT3, GK2, GLB1L, GMPS, GPR137, GRINA, GTSF1, HAGH, HDGFL1, HSPA4L, IFT122, IFT22, IFT74, IK, INO80C, IQUB, KDM4D, KDM4E, KDM4F, KHDRBS3, KIF9, LARP1B, LDHA, LEKR1,
LRRC27, LRRC46, LRRCC1, LYAR, LZTFL1, MCAT, MDH1B, MEIG1, MGAT4D, MKRN1, MKRN4P, MLLT10, MNS1, MOK, MORN5, MYCBPAP, NDUFA12, NDUFAF3, NDUFB10, NEK11, NEK4, NME7, NPHP1, NUP62, ODAD4,
ODF2, ODF4, OPTN, OSCP1, PCSK4, PDHA2, PEBP1, PET100, PFKP, PFN4, PGAM2, PGK2, PGP, PHF7, PHKG2, PIH1D1, PIH1D2, PIWIL1, PKIG, PLAAT1, PNMA1, PPM1G, PPP1R36, PPP1R42, PPP3R2,
PROK2, PRPS1L1, PSIP1, PSMD8, PTBP2, PTTG1, PTTG2, PTTG3P, RANGRF, RASSF1, RB1CC1, RETREG2, RFX2, RIBC2, ROPN1L, RPGRIP1L, RSPH1, RSPH9, SAMD15, SBDS, SELENOS, SFMBT1, SMIM14, SPA17, SPAG1,
SPAG6, SPAG8, SPATA24, SPATA33, SPATA4, SPRTN, SSNA1, STARD6, TAF9, TBCA, TCP11, TDRD1, TDRD6, THUMPD3, TKTL2, TMEM120A, TMEM232, TSACC, TSGA10, TSNAXIP1, TTC12, TTC29, TXNDC12, UBN1, UBXN6,
UPF3A, WDR48, WDR62, YBX1, YBX2, YBX3, ZBTB32, ZC2HC1C, ZC3H14, ZFAND4, ZFP91, ZMYND10
